Organism: Rattus norvegicus
Source: Alliance of Genome Resources disease annotations
Evidence codes: IEP expression pattern; IMP mutant phenotype

Associated genes (9):
- Cx3cl1 (C-X3-C motif chemokine ligand 1): marker, IEP PMID:22659346
- Cx3cr1 (C-X3-C motif chemokine receptor 1): implicated, IMP PMID:22659346
- Cxcr2 (C-X-C motif chemokine receptor 2): implicated, IMP PMID:27879294 | marker, IEP PMID:27879294
- Edn1 (endothelin 1): marker, IEP PMID:15185300
- Ednrb (endothelin receptor type B): marker, IEP PMID:17110505
- Hmox1 (heme oxygenase 1): marker, IEP PMID:21518603
- Nos3 (nitric oxide synthase 3): marker, IEP PMID:18081228
- Tnf (tumor necrosis factor): implicated, IMP PMID:26236934 | marker, IEP PMID:27879294
- Vegfa (vascular endothelial growth factor A): marker, IEP PMID:19109954; IEP PMID:27029414

Disease: hepatopulmonary syndrome
A syndrome characterized by the clinical triad of advanced chronic liver disease, pulmonary vascular dilatations, and reduced arterial oxygenation (HYPOXEMIA) in the absence of intrinsic cardiopulmonary disease. This syndrome is common in the patients with LIVER CIRRHOSIS or portal hypertension (HYPERTENSION, PORTAL).
Identifier: DOID:900
Synonyms: hepato pulmonary syndrome; hepato-pulmonary syndromes; hepatopulmonary syndromes
Parent terms: is a syndrome; is a liver disease; is a lung disease
